Organism: Gallus gallus
Source: Gene Ontology annotations
Aspect: molecular function
Evidence codes: IBA biological aspect of ancestor; IEA electronic annotation

Genes annotated directly (2):
- FIGNL1 (fidgetin like 1): enables, IEA
- NOTUM (NOTUM, palmitoleoyl-protein carboxylesterase): enables, IBA; IEA

Further genes annotated to more specific terms (8):
- FIGN (fidgetin, microtubule severing factor)
- FIGNL2 (fidgetin like 2)
- HSPA8 (heat shock protein family A (Hsp70) member 8)
- KATNA1 (katanin catalytic subunit A1)
- KATNAL1 (katanin catalytic subunit A1 like 1)
- KATNAL2 (katanin catalytic subunit A1 like 2)
- SPAST (spastin)
- VPS4A (vacuolar protein sorting 4 homolog A)

GO term: protein-containing complex destabilizing activity
A molecular function that involves direct binding to one of the subunits of a protein-containing complex and promoting the dissociation of one or many subunits. This often happens by changing the conformation of the protein being bound, which decreases its affinity for the rest of the complex.
Identifier: GO:0140776
Parent terms: is a molecular_function
Child terms with annotated genes: ATP-dependent protein disaggregase activity (2); microtubule destabilizing activity (7)
